Organism: Mus musculus
Source: Gene Ontology annotations
Aspect: biological process
Evidence codes: IBA biological aspect of ancestor; IMP mutant phenotype; ISO sequence orthology

Genes annotated directly (11):
- Spast (spastin): involved in, IBA
- Prkca (protein kinase C, alpha): involved in, ISO
- B4galt6 (UDP-Gal:betaGlcNAc beta 1,4-galactosyltransferase, polypeptide 6): involved in, IMP PMID:30114188
- Arhgap35 (Rho GTPase activating protein 35): involved in, IMP PMID:11283609
- Chrnb2 (cholinergic receptor nicotinic beta 2 subunit): acts upstream of or within, IMP (occurs in neuron; occurs in lateral geniculate nucleus) PMID:12097474
- Arhgef28 (Rho guanine nucleotide exchange factor 28): acts upstream of or within, IMP (occurs in neuron; occurs in hippocampus) PMID:15378065
- Pten (phosphatase and tensin homolog): involved in, IMP PMID:16675393
- Ndel1 (nudE neurodevelopment protein 1 like 1): acts upstream of or within, IMP (occurs in CNS neuron (sensu Vertebrata); occurs in cerebral cortex) PMID:15208636
- Ptk2 (PTK2 protein tyrosine kinase 2): acts upstream of or within, IMP (occurs in CNS neuron (sensu Vertebrata); occurs in hippocampus) PMID:15378065; IMP (occurs in Purkinje cell; occurs in cerebellum) PMID:15378065
- B4galt5 (UDP-Gal:betaGlcNAc beta 1,4-galactosyltransferase, polypeptide 5): involved in, IMP PMID:30114188
- Atg7 (autophagy related 7): acts upstream of or within, IMP PMID:20577052

Further genes annotated to more specific terms (33):
- Adarb1 (adenosine deaminase, RNA-specific, B1)
- Bhlhe22 (basic helix-loop-helix family, member e22)
- Cdh11 (cadherin 11)
- Dcc (DCC netrin 1 receptor)
- Dclk1 (doublecortin-like kinase 1)
- Dcx (doublecortin)
- Draxin (dorsal inhibitory axon guidance protein)
- Epha4 (Eph receptor A4)
- Ephb1 (Eph receptor B1)
- Ephb2 (Eph receptor B2)
- Ephb3 (Eph receptor B3)
- Fbxo45 (F-box protein 45)
- Gli2 (GLI-Kruppel family member GLI2)
- Grcc10 (gene rich cluster, C10 gene)
- Kifbp (kinesin family binding protein)
- Mycbp2 (MYC binding protein 2, E3 ubiquitin protein ligase)
- Nfib (nuclear factor I/B)
- Nin (ninein)
- Nr2e1 (nuclear receptor subfamily 2, group E, member 1)
- Nr4a2 (nuclear receptor subfamily 4, group A, member 2)
- Pafah1b1 (platelet-activating factor acetylhydrolase, isoform 1b, subunit 1)
- Phox2b (paired-like homeobox 2b)
- Plxna4 (plexin A4)
- Prdm8 (PR domain containing 8)
- Scn1b (sodium channel, voltage-gated, type I, beta)
- Slit2 (slit guidance ligand 2)
- Spg11 (SPG11, spatacsin vesicle trafficking associated)
- Sptbn4 (spectrin beta, non-erythrocytic 4)
- Szt2 (SZT2 subunit of KICSTOR complex)
- Tctn1 (tectonic family member 1)
- Tsku (tsukushi, small leucine rich proteoglycan)
- Wdr47 (WD repeat domain 47)
- Zeb2 (zinc finger E-box binding homeobox 2)

GO term: central nervous system neuron axonogenesis
Generation of a long process from a neuron whose cell body resides in the central nervous system. The process carries efferent (outgoing) action potentials from the cell body towards target cells.
Identifier: GO:0021955
Parent terms: is a axonogenesis; part of central nervous system neuron development
Child terms with annotated genes: central nervous system projection neuron axonogenesis (32); central nervous system interneuron axonogenesis (1); efferent axon development in a lateral line nerve (1)
